Relations of Homo sapiens VLDLR in curated interaction databases, through Pathway Commons

VLDLR interacts with ANKRD36B (BioGRID) [PMID 33961781]; APOE (IntAct/DIP/HPRD) [PMID 12167620, 19116273]; CANX (BioGRID) [PMID 29371607]; CD36 (BioGRID) [PMID 9555943]; CLU (HPRD) [PMID 12824284]; CTBP1 (IntAct) [PMID 31041561]; CUL3 (BioGRID) [PMID 35563538]; DAB1 (BioGRID/HPRD) [PMID 10380922, 10827173, 16046028, 16481437]; DYRK1A (IntAct) [PMID 35914814]; FHIP1B (IntAct) [PMID 34882091]; FHIP2A (IntAct/BioGRID) [PMID 34882091]; HPN (BioGRID) [PMID 33961781]; IGFL3 (BioGRID) [PMID 33961781]; ITSN1 (BioGRID) [PMID 28484035]; KIF23 (BioGRID) [PMID 31586073]; LPL (BioGRID/HPRD) [PMID 7592875]; LRP8 (IntAct/BioGRID) [PMID 10571241, 17548821, 20223215, 30873003]; LRPAP1 (IntAct/DIP/BioGRID/HPRD) [PMID 7592875, 8083232, 10571241, 12899622, 20223215, 28514442 and 1 more]; LRRC4C (IntAct/BioGRID) [PMID 28514442, 33961781]; MYLIP (BioGRID) [PMID 21734303, 22109552]; NDST2 (BioGRID) [PMID 33961781]; PDIA4 (BioGRID) [PMID 34079125]; PLAU (HPRD) [PMID 11266465]; RELN (BioGRID/HPRD) [PMID 10571240, 10571241, 12670700, 12899622, 14724251, 21844191 and 1 more]; SEC61B (BioGRID) [PMID 34079125].
VLDLR interacts with SEL1L (BioGRID) [PMID 29371607]; SERPINE1 (HPRD) [PMID 11266465]; SNX17 (BioGRID/HPRD) [PMID 12169628]; ST14 (BioGRID) [PMID 33961781]; SYT1 (IntAct/BioGRID) [PMID 28514442, 33961781]; SYT2 (BioGRID) [PMID 33961781]; TRIM66 (BioGRID) [PMID 31753913]; VIRMA (BioGRID) [PMID 29507755]; ZNF408 (IntAct/BioGRID) [PMID 28514442, 33961781]; ZSCAN12 (IntAct/BioGRID) [PMID 32296183].